RALGPS1 (Homo sapiens): relations recorded in curated interaction databases

RALGPS1 interacts with APP (BioGRID) [PMID 21832049]; C2orf88 (IntAct/BioGRID) [PMID 21988832]; CEP76 (IntAct/BioGRID) [PMID 32296183]; GRB2 (BioGRID/HPRD) [PMID 10747847]; HNRNPL (BioGRID) [PMID 28611215]; NCK1 (BioGRID) [PMID 10747847]; RALA (BioGRID/HPRD) [PMID 10889189]; RHOG (IntAct) [PMID 33513601]; TOP3B (BioGRID) [PMID 35748872].